PMC9892899-Table 4.docx-4-ATM ATM
Homo sapiens, Enrichr library Rummagene kinases

Study: PMC9892899
Set type: gene sets mined from supplementary tables of open-access papers
Resource: https://rummagene.com/

Genes (12):
CCND2, CHEK1, FANCI, H3C13, H3C14, H3C15, MRE11, NF2, PDGFRB, RAD50, ROS1, TOP1
